Factor: FANCD2 (FA complementation group D2)
Species: Homo sapiens
Database: ChIP-Atlas target genes
Method: ChIP-seq peaks within 1 kb of the transcription start site, averaged over public experiments; at most 1,000 genes are listed

Genes ranked by mean peak score (1000):
GPAM, CWC25, FAM149B1, ECD, RLF, MAGOHB, BDP1, C1D, SPTLC1, AASDH, TRMT61B, NPHP1, RBM42, CCDC59, NUP153, MAP3K7, FANCD2, CHMP1B, PWP1, TRUB1, SLC35F5, TBL3, MRPL55, MED27, PINX1,
PPIL4, ZNF614, EXOSC9, COPS8, CCDC86, IPO11, ADPGK, RAD18, TRIAP1, TSN, PGBD4, EMC7, GHITM, SSNA1, ANAPC2, RRM1, TMEM208, FBXL9P, OXNAD1, DPH3, AP2B1, LDAH, TRMT44, ACOX3, POLR3F,
DZANK1, HAUS5, ATXN1L, RPS6KB2, SRRD, HPS4, MIA3, ZNF26, MAGOH, NUP214, NOP9, DHRS1, CCNA2, SNRPC, CWF19L1, NAF1, PHF7, BAP1, DUS2, DDX28, ORMDL3, NDC80, METTL4, PURB, RPL6,
MAPKAPK5, PTPN11, SUPV3L1, DYNLT2, ERMARD, DHDDS, PSMB2, PELP1, PFAS, NOC4L, DDX51, POMZP3, PABIR1, DHX40, POLR1F, GTF2H3, EIF2B1, NFX1, MED6, SPHK2, RPL18, THUMPD1, MRM3, GLOD4, NAT10,
STEEP1, MRPL2, KLC4, TFPT, PRPF31, UBE4A, WDR53, FBXO45, CENPW, GTPBP10, RRP1, SLC35E1, TAF11, FAM156B, FAM156A, CHLSN, SECISBP2, UBR4, SRSF11, LRRC40, FASTKD4, RNF166, CTU2, IDH3B, BET1,
CMTR1, CFAP410, TRMT5, SLC38A6, ERLIN2, BOD1, WDR75, ATRIP, SSU72, TTI1, RPRD1B, GPKOW, RANBP2, NUP155, WDR74, PPP2R3B, ABCF2, SF3B5, DNAJB12, COMMD1, CCT4, MTHFSD, KIF15, KIAA1143, MRPL4,
WFDC3, DNTTIP1, NOLC1, AOPEP, CLPTM1L, THAP4, ATG4B, NDUFA10, WASHC5, NSMCE2, UQCC4, OAZ3, MRPL9, FAF1, SCFD2, OGDH, ZNF2, CDK11A, QTRT2, CCDC191, TMEM237, RPL9, LIAS, MECR, NCBP2AS2,
NCBP2, LANCL2, FDXR, ZFPL1, CDCA5, CTDP1, KPTN, DNTTIP2, TBC1D22A, MED9, TTLL5, ERG28, ZNF721, PIGG, GAN, TUBGCP6, NOL10, VPS37A, CNOT7, WDR4, NRAS, SDE2, THOC1, RMDN3, CHMP4B,
SLC71A2, ADAR, ABT1, EFTUD2, DNAAF19, ANKRD17, RPS8, RNF139, MRPS17, ZNG1B, SPRYD4, NUP42, RTF2, USP14, CNOT1, NUP133, RRP1B, HSF2BP, SETD3, CCNK, RAB8B, VCPKMT, BRMS1, NDUFV1, SNAPC5,
RPIA, MORF4L1, RCE1, VPS4B, SLC71A3P, C8orf33, TMEM203, NDOR1, MMUT, CENPQ, N4BP1, RPL24, TRAK2, STRADB, PPP4R3A, FBXW7, PPWD1, CENPK, PPIG, ATP9B, RANBP6, RFC1, WDHD1, SOCS4, FCF1,
AREL1, ZFAND2A, KDM5A, CCDC77, TMEM147, DDX19A, DNAJC30, BUD23, ZNF133, UTP15, ANKRA2, BLOC1S5, RNASEH1, ANAPC10, ABCE1, EMC4, MFN2, KLHL7, SENP5, TSLIG2, PEX10, TBP, PSMB1, ZNG1A, TMEM183A,
SPACA9, AK8, NCAPH2, LMF2, AP5S1, PPP2R2D, ZNF653, GUF1, CCDC124, ARHGEF7, POLR2K, SKIC2, NELFE, TBCCD1, DNAJB11, RNPS1, ATG5, BLTP1, TMEM230, RABL3, GTF2E1, USP8, MUL1, SLC25A16, DRC8,
ATG7, WIZ, TPR, ODR4, SMPD4, MZT2B, TFIP11, RNF141, RNH1, ZNF576, IRGQ, MED20, BYSL, PKN2, AIRIM, FBXW2, POLR1H, SLC9B1, FBXL18, ZNRD2, RPUSD2, TOMM6, AP1G1, EDC3, SKIC8,
TMEM71, PHF20L1, RPL8, RBM18, MRRF, FDXACB1, CFAP68, PIGU, BCL2L2-PABPN1, BCL2L2, SERP1, EIF2A, SNF8, ZNF304, MIB2, ZNG1E, ZNF805, STK16, GLB1L, RPLP2, EIF2S2, COX18, OTUD6B, ZNG1C, ATG16L1,
ERCC5, LMBR1, RBM15B, TRAP1, PSTK, PAK1IP1, C6orf52, ZNF140, GPHRA, CYP46A1, KLHDC4, CFAP263, ZNF79, RFT1, NIPA2, ZNG1F, METTL1, EEF1AKMT3, CACTIN, PEF1, TRMT10C, CDK11B, PISD, RBM22, UMPS,
TRMT61A, ZC3H3, LRRC57, HAUS2, NDUFB6, ATAD3B, SAP30BP, RECQL5, FAM135A, TTC1, NAA40, MAP3K13, ZNF426, MDN1, SPTY2D1, ACAD9, RPS28, NDUFA7, ZCRB1, PPHLN1, CDADC1, RPL23, SRPRA, MBIP, ZC3H18,
LONP1, CATSPERD, SLC35B1, DDX49, COPE, DUS4L-BCAP29, DUS4L, COG5, CHMP4A, METTL14, ZNF268, MZT2A, ZNF367, IFT172, APTX, LOC102724594, U2AF1, KLHL12, UBAC1, TRMT2A, RANBP1, GTF3C2, WDR18, SPAG9, NUFIP1,
GPALPP1, STX18, CENPBD1P, UBQLN1, FAU, DCAF1, PUM3, TUFM, SH2B1, ZNF839, ZNF23, RECQL4, LRRC14, ING4, ATAD3A, DHX33, TBCK, AIMP1, SENP2, TMEM181, HINT3, PSKH1, IQCC, PIK3R4, MKS1,
SEC13, PRDM4, TRIM52, NELFA, LAMTOR5, UCHL5, RO60, GUK1, XPNPEP3, VAMP3, ST13, PRMT3, GTF3C4, DDX31, CCNT2, COQ7, PHF5A, ACO2, XAB2, ZDHHC3, EXOSC7, UQCC6, SIVA1, GID4, ATPAF2,
MTRNR2L2, USP42, EDF1, GAR1, SELENOK, SCAF11, ICE1, RPN1, SENP3, CAAP1, ZNF263, SESN1, CEP57L1, DCTN2, NGDN, PROSER1, NHLRC3, PDCD7, GNAS, ELP5, CTDNEP1, ALS2, GOLGA1, ZNF460, FAHD2A,
CCDC174, XRN1, USP20, C9orf78, ZGRF1, WHR1, LARP7, DXO, TIMM13, MALSU1, TAF9, RAD17, AK6, KIF7, PRKRIP1, LYST, TRMT10A, MTTP, NRDC, CACYBP, RPS2, TSFM, SLC25A3, ZCCHC9, ISY1-RAB43,
ISY1, TRAPPC10, PRPF6, ELOC, ZNF436, PLAA, IFT74, UQCRFS1, HTATSF1, CCNH, SLC25A53, MAP2K1, USP16, CTCF, SIKE1, HPS5, GTF2H1, MIF4GD, HDAC6, ICE2, SEC16A, C9orf163, ELP1, ABITRAM, SPATA7,
ISCU, RBM8A, MAP3K10, CCDC150, BRD10, HBS1L, NXF1, CCAR2, ZFYVE28, CFAP99, TPP2, TPT1, ZNF830, CCT6B, RPL31, ZNF778, CAMLG, DARS2, CENPL, RPS3, CBLL1, TMEM9B, PPAN-P2RY11, PPAN, ATL2,
CCNT1, MTRNR2L8, BICD2, PHB2, ENDOV, NARS1, SKP2, LMBRD2, ANGPT1, CLPB, MAGEA2B, MAGEA2, PRRT1, PPT2, XRCC2, NPM3, ZNF337, GZF1, UBAP2, MRPS14, PSME3, MMGT1, TPD52L2, SPSB3, MRPS21,
NSUN6, ZZEF1, SMU1, CYB5D2, C11orf65, ZC3H13, YIPF6, POT1, SMC4, IFT80, GPSM1, KLC1, LRRC8A, KYAT1, TIMM44, LCLAT1, EPRS1, UTP14A, BRAF, PACRGL, SEC22A, NEK1, FBXL19, ENTPD5, BBOF1,
PARP2, MTMR4, PABIR3, C1orf74, PRMT9, PITHD1, PPP1R12B, BRCA1, POLA1, PRC1, NHP2, UBA52, HS3ST3A1, NBR1, METTL23, JMJD6, PRR3, GNL1, SGTA, CSNK1G2, ATP6V0B, OSBPL8, RALBP1, SLC35A5, ATG3,
GMPPB, DYNC2LI1, EXO1, PDE7A, TMEM214, CDK5RAP2, COX7A2L, PET117, KAT14, POLB, BCAS2, PARD6A, ACD, ZNF706, FAM174A, B3GALNT2, C2orf69, XPO4, SEC61G, GPHRB, TMEM106B, SF3A1, CCDC157, PFDN1, RNMT,
MIMS1, NDUFS5, PDHA1, CLN5, BCL10, PTOV1, HNRNPA3, ATXN7L3, DDX19B, ZNF550, SLC30A9, SLC35B4, GTF2B, NSMCE3, METTL25B, ISG20L2, STRBP, SOS1, SEPTIN7, WRN, PURG, IARS1, HEMK1, ZNF165, LSM2,
ZSCAN21, SIRT2, NFKBIB, PITPNB, UTP11, SRFBP1, ERGIC2, EEA1, ASB13, E4F1, ZNF222, C5orf15, MAGEA12, CSAG1, RAB3C, KMT2B, CBX3, SLC25A36, GCC1, GCDH, SLC19A1, TAPT1, CYCS, VMA12, POLDIP2,
PAQR3, TXLNG, SLC35A4, APBB3, RPS13, CIAO3, TIGD6, HMGXB3, ADAT1, GARS1, GEMIN8, HNRNPA2B1, SLC39A10, MZF1, DIABLO, ALDH18A1, TIMM21, FBXO15, RTRAF, RNF138, HPS6, FTSJ1, MAGEA6, PRPSAP2, SMIM19,
SLC20A2, FMNL2, NUDT3, EPC2, DDX18, FEM1A, SSBP1, TMX3, PTGES3, CCDC102B, PEX12, ANKRD54, MXI1, MAGEA3, METTL13, COQ9, CIAPIN1, MAD2L2, VPS18, RRP15, MARCHF5, CPEB3, PSMG2, CEP76, ADPRS,
KAT8, WDTC1, CLINT1, TSPYL4, DSE, LENG9, ZNF180, TMEM127, CIAO1, MTX2, TMEM128, RBM6, DEPDC1B, MTG1, GPSM3, NUP54, ZSWIM7, TTC19, SEC31A, ZNF547, TRAPPC2B, EIF4G2, RNF7, DAGLA, TMEM231,
CYB5R3, BOD1L1, SARAF, TNKS, USP36, YJU2B, ZNF593, C1orf232, FMC1-LUC7L2, FMC1, SLC25A25, NAIF1, ANKLE2, UBL3, PRDX6, WDR36, ARL1, LAMTOR3, MAD1L1, DNAJC25-GNG10, DNAJC25, DNAJC27, FUNDC2, OSGEPL1, WDR43,
KLHL2, GGCX, ATG10, MRPS11, MRPL46, ZNHIT2, DDX17, ROMO1, NFS1, RAB11B, ACTR10, CHFR, UBR2, RPS7, CLCN7, USP31, DDX42, CCDC47, YIPF2, TIMM29, ZNF18, MRPL39, ZNF589, NME1-NME2, NME1,
TIPIN, EIPR1, TUT7, PNPLA6, ZNF667, XRCC1, RAE1, LAPTM4A, TM9SF4, ATXN2L, ASCC3, LEMD3, RPP14, RHEB, HTD2, NAPA, B9D1, XPO7, ABCA8, FAHD2B, MSMO1, COMMD2, GSKIP, ATG2B, CMSS1,
NIPSNAP2, ZNF668, ZNF646, STK11IP, CAPN10, KLHL26, TBC1D7-LOC100130357, TBC1D7, FDPS, ZFP37, PRMT2, BCAP29, MANF, ST7L, CAPZA1, PAXBP1, LRRC59, COPS3, IPPK, SZRD1, TARS1, ZFYVE1, ARF4, ZNF266, ZNF189,
MRPL50, EPN1, ADIPOR1, INTS3, IFRD2, HAUS7, ING5, KBTBD6, KPNA4, SAMTOR, RPL13A, ADO, DCTN6, CARM1, FAM76B, CEP57, RGPD2, RGPD1, ARF6, IFT22, GRWD1, DDX23, EP400, CSTF1, AURKA,
TIGD5, EEF1D, ZNF106, ZDHHC4, LTV1, TOR1AIP1, AGPS, KAT5, RNASEK, PCNP, RPS19, IMPDH2, SSX2IP, ZNF628, ETFDH, C4orf46, GPR137, ARB2A, BAD, PCM1, CNOT11, SELENOS, DRG2, APH1A, AVPI1,
PRRC2A, POFUT4, TIMM10B, ARFIP2, RFC3, COG2, AUH, BMS1, CCNL2, ZBTB40, PPP1R15B, TRIP13, BRD9, PRKRA, PJVK, ARF5, LHPP, RFX1, NDUFV3, NPRL2, GABARAP, CYB561D2, NECAP1, MRPL3, GCAT,
YTHDC2, C18orf21, ZNF213, TXNL1, TMEM175, GAK, ZNF444, ZNF260, ZBTB5, NEK4, ZNF432, DERL1, CREM, KIFAP3, SETD1A, ZNF384, RAB24, PRELID1, LCMT1, CKS2, BAG6, MRPS18B, NME6, ZNF224, USP49
